# DPF2 (double PHD fingers 2) (part 1 of 7)

Organism: Homo sapiens
Source: GTRD 20.06
Method: at least one ChIP-seq meta-cluster of the factor in the promoter, -1000 to +100 bp from the transcription start site

Bound genes (20032):
A1BG, A1BG-AS1, A2ML1, AAAS, AACS, AADACP1, AADAT, AAGAB, AAK1, AAMDC, AAMP, AANAT, AAR2, AARD, AARS1, AARS2, AARSD1, AASDH, AASDHPPT, AATBC, AATF, ABAT, ABCA1, ABCA10, ABCA11P,
ABCA15P, ABCA17P, ABCA2, ABCA3, ABCA5, ABCA6, ABCA7, ABCB10, ABCB6, ABCB7, ABCB8, ABCB9, ABCC1, ABCC10, ABCC12, ABCC3, ABCC4, ABCC5, ABCC5-AS1, ABCD1, ABCD3, ABCD4, ABCE1, ABCF1, ABCF2,
ABCF3, ABCG1, ABCG2, ABHD1, ABHD11, ABHD12, ABHD13, ABHD14A, ABHD14A-ACY1, ABHD14B, ABHD15, ABHD16A, ABHD17A, ABHD17B, ABHD17C, ABHD18, ABHD2, ABHD3, ABHD4, ABHD5, ABHD6, ABHD8, ABI1, ABI2, ABI3,
ABITRAM, ABL1, ABL2, ABLIM1, ABLIM2, ABLIM3, ABR, ABRACL, ABT1, ABTB1, AC000035.1, AC000067.1, AC000068.2, AC000403.1, AC001226.1, AC002091.1, AC002310.2, AC002310.4, AC002456.1, AC002470.1, AC002480.4, AC003043.1, AC003092.1, AC003101.2, AC003102.1,
AC003965.2, AC003991.1, AC004053.1, AC004054.1, AC004069.1, AC004156.1, AC004231.3, AC004233.1, AC004233.2, AC004233.3, AC004257.1, AC004449.1, AC004471.1, AC004528.1, AC004542.1, AC004551.1, AC004584.1, AC004637.1, AC004702.1, AC004771.3, AC004771.4, AC004803.1, AC004817.3, AC004825.2, AC004832.4,
AC004839.2, AC004854.2, AC004870.2, AC004895.1, AC004908.2, AC004917.1, AC004975.2, AC005008.2, AC005100.1, AC005154.4, AC005162.2, AC005224.1, AC005229.4, AC005256.1, AC005280.1, AC005288.1, AC005307.1, AC005323.1, AC005323.2, AC005332.1, AC005332.4, AC005342.1, AC005342.2, AC005355.1, AC005381.1,
AC005383.1, AC005486.1, AC005519.1, AC005520.5, AC005523.1, AC005540.1, AC005606.1, AC005618.1, AC005625.1, AC005632.3, AC005696.1, AC005703.1, AC005759.1, AC005779.2, AC005785.1, AC005786.2, AC005828.3, AC005828.4, AC005837.4, AC005899.8, AC005912.2, AC005920.1, AC005920.4, AC005972.1, AC005972.3,
AC006026.3, AC006058.3, AC006111.1, AC006115.1, AC006157.1, AC006435.1, AC006441.1, AC006449.6, AC006483.2, AC006504.1, AC006581.1, AC006946.3, AC006960.3, AC007014.2, AC007029.1, AC007036.1, AC007100.1, AC007220.1, AC007250.1, AC007349.1, AC007375.3, AC007405.2, AC007405.3, AC007491.1, AC007493.2,
AC007495.1, AC007527.1, AC007663.3, AC007686.3, AC007728.3, AC007731.3, AC007780.1, AC007785.1, AC007834.1, AC007879.3, AC007881.2, AC007881.3, AC007922.1, AC007923.4, AC007950.2, AC007952.6, AC007953.1, AC007991.2, AC007993.2, AC007998.4, AC008060.4, AC008063.2, AC008080.3, AC008083.2, AC008115.1,
AC008264.2, AC008280.3, AC008403.3, AC008406.2, AC008406.3, AC008438.2, AC008443.4, AC008494.3, AC008507.2, AC008522.1, AC008572.1, AC008608.2, AC008622.2, AC008641.1, AC008655.2, AC008667.3, AC008667.4, AC008686.1, AC008703.1, AC008734.2, AC008735.2, AC008736.2, AC008737.3, AC008738.1, AC008750.4,
AC008750.5, AC008759.3, AC008760.2, AC008761.1, AC008763.1, AC008764.5, AC008764.6, AC008764.7, AC008799.2, AC008875.1, AC008897.2, AC008897.3, AC008937.1, AC009053.2, AC009061.1, AC009063.1, AC009065.7, AC009086.2, AC009087.1, AC009088.3, AC009093.2, AC009093.4, AC009093.6, AC009097.3, AC009097.4,
AC009118.1, AC009118.2, AC009126.1, AC009133.2, AC009133.3, AC009133.4, AC009139.1, AC009163.6, AC009163.7, AC009166.1, AC009229.3, AC009269.3, AC009271.1, AC009309.1, AC009403.2, AC009464.1, AC009509.2, AC009570.1, AC009630.2, AC009686.1, AC009720.1, AC009806.1, AC009812.1, AC009831.1, AC009950.1,
AC009961.1, AC010105.1, AC010198.1, AC010201.1, AC010205.1, AC010271.2, AC010273.2, AC010319.3, AC010319.5, AC010320.3, AC010327.5, AC010333.3, AC010335.1, AC010336.1, AC010336.3, AC010487.3, AC010504.1, AC010542.2, AC010624.2, AC010632.1, AC010654.1, AC010719.1, AC010735.2, AC010737.1, AC010745.4,
AC010761.2, AC010761.5, AC010761.6, AC010768.2, AC010883.1, AC010907.2, AC010913.1, AC010980.1, AC010997.2, AC010997.3, AC011374.1, AC011374.2, AC011445.1, AC011445.2, AC011450.1, AC011462.2, AC011466.1, AC011466.3, AC011468.5, AC011473.1, AC011495.3, AC011498.1, AC011498.3, AC011518.1, AC011586.1,
AC011601.1, AC011603.3, AC011611.2, AC011726.3, AC011747.2, AC011773.1, AC011815.1, AC011840.2, AC011840.3, AC012055.1, AC012065.1, AC012150.1, AC012307.1, AC012313.7, AC012313.9, AC012358.3, AC012366.1, AC012368.1, AC012442.2, AC012485.1, AC012501.2, AC012531.1, AC012560.1, AC012615.1, AC012615.4,
AC013356.3, AC013394.1, AC013403.2, AC013451.2, AC013472.2, AC013565.3, AC013726.1, AC013762.1, AC015712.1, AC015726.1, AC015726.2, AC015795.1, AC015802.4, AC015802.5, AC015813.1, AC015813.4, AC015819.2, AC015849.2, AC015849.3, AC015853.1, AC015871.4, AC015912.3, AC015936.2, AC016027.1, AC016027.3,
AC016257.1, AC016394.2, AC016405.2, AC016526.4, AC016722.3, AC016738.1, AC016745.2, AC016773.1, AC016831.1, AC016876.3, AC016877.3, AC017002.1, AC017015.2, AC017083.1, AC017100.1, AC017104.1, AC017104.3, AC018450.1, AC018521.3, AC018521.7, AC018553.2, AC018558.1, AC018607.1, AC018653.1, AC018653.3,
AC018761.2, AC018761.3, AC018766.1, AC018904.2, AC018926.2, AC019131.1, AC019197.1, AC019254.1, AC019254.2, AC019349.1, AC020551.1, AC020558.1, AC020559.1, AC020658.5, AC020659.2, AC020743.3, AC020765.2, AC020900.1, AC020905.1, AC020910.5, AC020922.4, AC020978.4, AC020978.5, AC021016.3, AC021188.1,
AC021422.1, AC021491.1, AC021549.1, AC021594.1, AC021594.2, AC021678.2, AC022007.1, AC022098.2, AC022098.4, AC022113.1, AC022144.1, AC022146.2, AC022182.1, AC022201.2, AC022364.1, AC022392.1, AC022400.4, AC022509.3, AC022509.4, AC022511.1, AC022613.2, AC022706.1, AC022726.1, AC022784.3, AC022784.6,
AC022916.1, AC023137.1, AC023300.1, AC023347.1, AC023389.1, AC023509.3, AC023794.5, AC023813.1, AC023906.3, AC024267.6, AC024451.4, AC024909.1, AC025031.4, AC025048.1, AC025154.1, AC025257.1, AC025262.1, AC025280.1, AC025287.2, AC025437.3, AC025437.4, AC025465.4, AC025575.1, AC025580.3, AC026191.1,
AC026202.2, AC026202.3, AC026316.2, AC026333.3, AC026401.2, AC026458.2, AC026470.2, AC026471.4, AC026471.5, AC026523.1, AC026620.1, AC026688.2, AC026691.1, AC026726.1, AC026770.1, AC026780.2, AC026785.3, AC026803.1, AC026803.2, AC027018.1, AC027031.2, AC027237.4, AC027279.2, AC027307.1, AC027335.1,
AC027644.3, AC027763.2, AC027801.3, AC034102.3, AC034102.6, AC034223.1, AC034234.1, AC037486.1, AC040170.1, AC040904.1, AC044849.1, AC048341.2, AC048383.1, AC051619.4, AC051619.6, AC051619.7, AC051619.8, AC051649.1, AC053503.5, AC055811.1, AC055811.3, AC058791.1, AC060234.1, AC062015.1, AC063976.1,
AC063977.6, AC064801.1, AC064805.1, AC064807.3, AC064836.3, AC067750.1, AC067817.1, AC067817.2, AC067930.1, AC068025.1, AC068051.1, AC068189.1, AC068205.1, AC068205.2, AC068234.3, AC068385.1, AC068389.2, AC068413.1, AC068418.1, AC068473.5, AC068580.1, AC068675.1, AC068724.1, AC068790.6, AC068831.6,
AC068898.2, AC068985.1, AC068987.1, AC068987.2, AC069148.1, AC069185.1, AC069209.1, AC069213.1, AC069287.3, AC069503.3, AC072062.1, AC073046.1, AC073050.1, AC073263.2, AC073283.2, AC073314.1, AC073333.1, AC073342.2, AC073389.1, AC073530.1, AC073610.2, AC073655.2, AC073657.1, AC073957.1, AC074029.3,
AC074032.1, AC074044.1, AC074050.2, AC074194.1, AC074212.1, AC074286.1, AC074327.1, AC078777.1, AC078802.1, AC078842.1, AC078846.1, AC078850.2, AC078852.2, AC078905.1, AC078909.1, AC078929.1, AC078962.3, AC079171.1, AC079174.1, AC079305.1, AC079305.3, AC079313.2, AC079336.1, AC079340.1, AC079447.1,
AC079598.1, AC079610.1, AC079684.1, AC079801.1, AC079834.2, AC080013.3, AC080013.5, AC080038.2, AC080078.1, AC080129.1, AC082651.4, AC083843.2, AC083880.1, AC083900.1, AC084018.1, AC084018.2, AC084036.1, AC084082.1, AC084125.1, AC084125.3, AC084211.1, AC084346.1, AC084365.1, AC084398.2, AC084756.1,
AC084809.1, AC084864.1, AC084871.1, AC084876.1, AC087190.2, AC087239.1, AC087257.1, AC087289.2, AC087289.5, AC087292.1, AC087362.1, AC087388.1, AC087392.5, AC087521.1, AC087521.3, AC087623.1, AC087623.2, AC087623.3, AC087752.3, AC089998.4, AC090115.1, AC090164.2, AC090206.1, AC090360.1, AC090409.1,
AC090502.2, AC090506.1, AC090559.2, AC090572.3, AC090587.2, AC090607.5, AC090630.1, AC090692.1, AC090772.1, AC090774.2, AC090791.1, AC090826.2, AC090922.1, AC090948.1, AC090948.2, AC090970.2, AC091045.1, AC091062.1, AC091096.1, AC091133.3, AC091167.5, AC091180.3, AC091180.5, AC091212.1, AC091271.1,
AC091493.1, AC091563.1, AC091564.6, AC091820.2, AC091962.1, AC091979.2, AC092067.1, AC092068.1, AC092117.1, AC092119.2, AC092119.3, AC092120.1, AC092140.1, AC092143.2, AC092171.4, AC092265.1, AC092279.1, AC092295.1, AC092336.1, AC092422.1, AC092431.1, AC092468.1, AC092484.1, AC092567.1, AC092611.2,
AC092634.4, AC092675.1, AC092720.1, AC092807.3, AC092944.1, AC092953.2, AC093010.2, AC093074.1, AC093152.1, AC093248.1, AC093424.1, AC093503.1, AC093503.2, AC093512.1, AC093523.1, AC093620.1, AC093627.3, AC093668.2, AC093702.1, AC093766.1, AC093904.1, AC093911.1, AC093916.1, AC095050.1, AC095057.2,
AC095057.3, AC096631.1, AC096649.1, AC096711.2, AC096736.1, AC096745.2, AC096920.1, AC096992.2, AC097358.2, AC097372.1, AC097461.1, AC097641.2, AC097724.1, AC098614.1, AC098679.1, AC098850.2, AC098934.4, AC099066.1, AC099343.2, AC099508.1, AC099524.1, AC099541.1, AC099552.3, AC099681.2, AC099811.4,
AC099811.5, AC100778.3, AC100791.1, AC100791.2, AC100793.2, AC100801.1, AC100803.3, AC100830.2, AC100832.2, AC100835.1, AC100847.1, AC100861.2, AC100871.2, AC103591.3, AC103691.1, AC103702.1, AC103724.3, AC103855.3, AC103876.1, AC103952.1, AC104071.1, AC104123.1, AC104129.1, AC104187.1, AC104365.3,
AC104389.5, AC104417.2, AC104463.1, AC104534.1, AC104564.2, AC104564.3, AC104564.5, AC104653.2, AC104662.2, AC104695.4, AC104758.5, AC104777.1, AC104836.1, AC104961.1, AC104984.1, AC105105.1, AC105137.2, AC105206.1, AC105227.1, AC106028.2, AC106028.4, AC106028.5, AC106037.3, AC106739.1, AC106791.2,
AC106874.1, AC107072.1, AC107294.1, AC108134.2, AC108134.3, AC108136.1, AC108449.3, AC108463.2, AC108673.2, AC108751.4, AC108752.1, AC108868.2, AC109347.2, AC109462.1, AC109492.1, AC109597.2, AC110011.1, AC110058.1, AC110285.5, AC110285.6, AC110769.2, AC111170.1, AC112187.3, AC112211.1, AC112219.2,
AC112236.2, AC112484.1, AC112721.2, AC112907.1, AC112907.3, AC113331.1, AC113361.1, AC113391.2, AC113398.2, AC113418.1, AC114316.1, AC114488.3, AC114489.1, AC114730.1, AC114776.1, AC114956.1, AC114956.3, AC115102.1, AC115618.1, AC116021.1, AC116025.2, AC116036.2, AC116348.3, AC116351.2, AC117383.1,
AC117386.1, AC117386.2, AC117394.2, AC117498.1, AC117944.1, AC118344.1, AC118553.1, AC118754.2, AC118755.1, AC119396.1, AC119677.1, AC120024.1, AC120498.9, AC121338.1, AC121757.1, AC121761.2, AC122136.1, AC122688.2, AC123595.1, AC123595.2, AC123768.2, AC123912.2, AC124067.1, AC124067.2, AC124067.4,
AC124069.1, AC124276.1, AC124283.1, AC124944.1, AC125494.1, AC125494.3, AC125603.1, AC125603.3, AC125613.1, AC126118.1, AC126407.1, AC126696.1, AC126763.1, AC127002.2, AC127024.2, AC127024.3, AC127459.1, AC127496.5, AC127521.1, AC127522.1, AC128687.2, AC128709.1, AC130324.1, AC130343.2, AC131159.1,
AC131235.3, AC131238.1, AC131254.2, AC131391.1, AC132872.1, AC132872.2, AC133065.1, AC133106.1, AC133550.3, AC133919.1, AC134043.2, AC134349.1, AC134682.1, AC134772.1, AC135012.1, AC135048.3, AC135050.4, AC135050.5, AC135166.1, AC135178.4, AC135279.4, AC135371.1, AC135782.3, AC136475.5, AC136475.7,
AC137590.2, AC137630.3, AC137834.2, AC137936.1, AC138057.1, AC138123.1, AC138207.4, AC138393.3, AC138466.1, AC138512.1, AC138932.2, AC139100.1, AC139149.1, AC139530.1, AC139530.3, AC139718.2, AC139887.1, AC139887.4, AC140725.1, AC142472.1, AC144450.1, AC144836.1, AC145124.1, AC145207.1, AC145207.2,
AC145207.7, AC145285.2, AC145285.3, AC145285.6, AC145423.2, AC211433.2, AC211476.2, AC231533.1, AC233280.1, AC233992.1, AC233992.3, AC239799.1, AC239800.2, AC242426.2, AC242426.3, AC243547.2, AC243585.2, AC243654.3, AC243960.1, AC243960.3, AC243965.2, AC244034.2, AC244090.3, AC244453.2, AC245014.1,
AC245014.3, AC245052.1, AC245060.6, AC245140.2, AC245884.8, AC254629.1, AC254633.1, ACAA1, ACAA2, ACAA2P1, ACACA, ACACB, ACAD10, ACAD11, ACAD9, ACADM, ACADS, ACADVL, ACAP1, ACAP2, ACAP3, ACAT1, ACAT2, ACBD3, ACBD4,
ACBD5, ACBD7, ACCS, ACD, ACE, ACER1, ACER2, ACER3, ACHE, ACIN1, ACKR1, ACKR2, ACKR3, ACLY, ACO1, ACO2, ACOD1, ACOT11, ACOT13, ACOT7, ACOT8, ACOT9, ACOX1, ACOX2, ACOX3,
ACOXL, ACP1, ACP2, ACP3, ACP5, ACP6, ACRBP, ACSF2, ACSF3, ACSL1, ACSL3, ACSL4, ACSL5, ACSL6, ACSM1, ACSM3, ACSM4, ACSS2, ACTA2, ACTA2-AS1, ACTB, ACTBL2, ACTG1, ACTG1P14, ACTG1P25,
ACTL6A, ACTL6B, ACTL7B, ACTMAP, ACTN1, ACTN1-DT, ACTN3, ACTN4, ACTR10, ACTR1B, ACTR2, ACTR3, ACTR3B, ACTR3C, ACTR6, ACTR8, ACVR1, ACVR1B, ACVR1C, ACVR2A, ACVR2B, ACVR2B-AS1, ACVRL1, ACY1, ACY3,
ACYP1, ACYP2, AD000671.3, ADA, ADA2, ADAM10, ADAM11, ADAM12, ADAM15, ADAM17, ADAM19, ADAM22, ADAM28, ADAM32, ADAM8, ADAM9, ADAMDEC1, ADAMTS1, ADAMTS10, ADAMTS12, ADAMTS13, ADAMTS14, ADAMTS17, ADAMTS3, ADAMTS5,
ADAMTS6, ADAMTS7P4, ADAMTSL1, ADAMTSL3, ADAMTSL4, ADAMTSL5, ADAP1, ADAP2, ADAR, ADARB1, ADAT1, ADAT2, ADAT3, ADCK1, ADCK2, ADCK5, ADCY4, ADCY7, ADCY9, ADD1, ADD2, ADD3, ADGB, ADGB-DT, ADGRA1,
ADGRA2, ADGRA3, ADGRA3P1, ADGRB2, ADGRB3, ADGRD1, ADGRD2, ADGRE1, ADGRE2, ADGRE3, ADGRE5, ADGRF3, ADGRF4, ADGRF5P1, ADGRG1, ADGRG3, ADGRG5, ADGRG7, ADGRL1, ADGRL1-AS1, ADGRL2, ADGRL3, ADGRV1, ADH6, ADHFE1,
ADIPOQ, ADIPOR1, ADIPOR2, ADISSP, ADK, ADM, ADM5, ADNP, ADNP2, ADO, ADORA1, ADORA2A, ADORA2B, ADORA3, ADPGK, ADPGK-AS1, ADPRH, ADPRHL1, ADPRM, ADPRS, ADRA1A, ADRA1B, ADRA1D, ADRA2A, ADRA2B,
ADRA2C, ADRB2, ADRM1, ADSS1, ADSS2, ADTRP, AEBP1, AEBP2, AEN, AF107885.2, AF111167.1, AF111169.2, AF111169.3, AF124730.1, AF127936.1, AF129075.2, AF129408.1, AF131216.4, AF212831.1, AF213884.3, AF233439.2, AF241728.1, AFAP1, AFDN, AFF1,
AFF3, AFF4, AFF4-DT, AFG1L, AFG2A, AFG2B, AFG3L2, AFMID, AFTPH, AGA, AGAP1, AGAP11, AGAP2, AGAP3, AGAP4, AGAP6, AGBL1-AS1, AGBL2, AGBL3, AGBL4, AGBL5, AGBL5-AS1, AGER, AGFG1, AGFG2,
AGGF1, AGK, AGK-DT, AGL, AGMO, AGO1, AGO2, AGO3, AGO4, AGPAT1, AGPAT2, AGPAT3, AGPAT4, AGPAT5, AGPS, AGPS-DT, AGR2, AGRN, AGT, AGTPBP1, AGTRAP, AGXT, AHCTF1, AHCY, AHCYL1,
AHCYL2, AHDC1, AHI1, AHI1-DT, AHNAK, AHNAK2, AHRR, AHSA1, AHSA2P, AHSP, AIDA, AIF1, AIFM1, AIFM2, AIG1, AIM2, AIMP1, AIMP2, AIP, AIPL1, AIRE, AIRIM, AJ003147.1, AJ003147.2, AJ006995.1,
AJ009632.2, AJM1, AJUBA, AK1, AK2, AK3, AK4, AK5, AK7, AK8, AK9, AKAP1, AKAP1-DT, AKAP10, AKAP11, AKAP12, AKAP13, AKAP17A, AKAP19, AKAP2, AKAP3, AKAP5, AKAP6, AKAP7, AKAP8,
AKAP8L, AKAP9, AKIP1, AKIRIN1, AKIRIN2, AKNA, AKNAD1, AKR1A1, AKR1B1, AKR1B15, AKR1C1, AKR1C2, AKR1D1, AKR1E2, AKR7A2, AKT1, AKT1S1, AKT2, AKT3, AKTIP, AL008635.1, AL008718.2, AL008729.2, AL009181.1, AL020994.1,
AL020996.1, AL020997.2, AL021026.1, AL021153.1, AL021408.1, AL021807.1, AL021878.2, AL022157.1, AL022313.2, AL022315.1, AL022323.4, AL022328.3, AL022329.2, AL022724.2, AL023284.4, AL023693.1, AL023803.3, AL023806.1, AL023881.1, AL024474.2, AL031123.2, AL031432.3, AL031587.4, AL031595.3, AL031600.2,
AL031665.2, AL031670.1, AL031733.2, AL031772.1, AL031848.2, AL033384.1, AL034428.1, AL034548.1, AL035420.3, AL035427.1, AL035458.2, AL049597.2, AL049775.2, AL049780.2, AL049796.1, AL049836.2, AL049874.3, AL050403.2, AL078612.1, AL080276.2, AL109614.1, AL109811.4, AL109976.1, AL117332.1, AL117335.1,
AL117378.2, AL118558.3, AL121583.1, AL121672.1, AL121761.1, AL121790.2, AL121829.2, AL121845.4, AL121890.3, AL121890.4, AL121890.5, AL121892.1, AL121906.1, AL121944.1, AL121970.1, AL121985.1, AL122008.1, AL122125.1, AL132712.1, AL132801.1, AL132857.1, AL133240.1, AL133268.3, AL133304.2, AL133330.1,
AL133343.1, AL133372.2, AL133396.2, AL133551.1, AL135818.1, AL135818.2, AL135905.1, AL135910.1, AL136090.1, AL136131.2, AL136131.3, AL136298.1, AL136301.1, AL136361.1, AL136368.1, AL136980.1, AL136982.7, AL137009.1, AL137060.3, AL137071.1, AL137802.2, AL137856.1, AL138760.1, AL138762.1, AL138767.1,
AL138831.2, AL138895.1, AL138899.1, AL138900.2, AL138963.1, AL138995.1, AL139035.1, AL139099.4, AL139142.1, AL139161.1, AL139193.1, AL139246.4, AL139246.5, AL139286.2, AL139288.1, AL139384.2, AL139412.1, AL139420.2, AL139424.1, AL139807.1, AL157400.3, AL157400.5, AL157413.1, AL157762.1, AL157813.1,
AL157831.2, AL157888.1, AL157904.1, AL157944.1, AL158071.4, AL158147.1, AL158151.3, AL158151.4, AL158152.2, AL158207.2, AL158211.3, AL158817.1, AL158832.1, AL158835.2, AL158847.1, AL160004.1, AL160286.3, AL160290.1, AL160291.1, AL160313.1, AL160408.3, AL160408.4, AL161638.2, AL161640.1, AL161668.1,
AL161669.1, AL161729.1, AL161729.2, AL161756.1, AL161772.1, AL161785.2, AL161785.3, AL161937.1, AL162171.1, AL162231.2, AL162258.2, AL162386.2, AL162591.2, AL162595.2, AL162727.1, AL163953.1, AL352979.2, AL352984.1, AL353622.2, AL353651.1, AL353708.1, AL353708.3, AL353732.1, AL353771.1, AL353801.3,
AL353803.4, AL353813.1, AL354824.1, AL354892.1, AL354919.1, AL355001.2, AL355075.3, AL355076.2, AL355297.2, AL355303.1, AL355472.2, AL355482.1, AL355483.1, AL355490.2, AL355526.1, AL355803.1, AL355922.4, AL356017.1, AL356289.1, AL356310.1, AL356414.1, AL356441.1, AL356481.2, AL356488.2, AL356489.1,
AL356859.1, AL357033.3, AL357078.1, AL357127.1, AL357314.1, AL357558.1, AL357673.2, AL357874.2, AL358472.4, AL358473.1, AL358613.2, AL358781.1, AL358933.1, AL359182.1, AL359258.2, AL359397.1, AL359551.1, AL359636.1, AL359710.1, AL359711.2, AL359878.1, AL359880.1, AL359915.1, AL359979.1, AL360012.1,
AL360093.1, AL360182.2, AL360268.1, AL365181.4, AL365273.1, AL365295.1, AL365318.1, AL365436.2, AL390066.1, AL390254.1, AL390816.1, AL390835.1, AL391069.3, AL391262.1, AL391863.2, AL392046.1, AL392086.1, AL392172.1, AL442128.2, AL442638.1, AL445074.1, AL445190.1, AL445471.2, AL445490.1, AL445649.1,
AL445685.1, AL449266.1, AL449423.1, AL450267.1, AL450344.3, AL450468.1, AL450468.2, AL451042.1, AL451069.2, AL451085.1, AL512274.1, AL512598.1, AL512625.2, AL513122.2, AL513211.1, AL513314.1, AL513314.2, AL513324.1, AL583722.1, AL583722.2, AL589642.2, AL589843.1, AL589990.1, AL590068.1, AL590133.1,
AL590302.1, AL590385.1, AL590666.1, AL590666.3, AL590714.1, AL590787.1, AL590822.1, AL591222.1, AL591845.1, AL591926.5, AL592071.1, AL592146.1, AL592166.1, AL592430.1, AL592430.2, AL592431.1, AL592431.2, AL592494.2, AL596087.3, AL596094.1, AL596188.1, AL596244.1, AL596247.1, AL603840.1, AL627171.1,
AL627230.4, AL627230.5, AL645465.1, AL645608.1, AL645608.2, AL645608.8, AL645924.1, AL645939.4, AL645941.1, AL662844.3, AL662844.4, AL662884.1, AL669970.2, AL672277.1, AL683813.1, AL683887.1, AL691403.2, AL691432.2, AL731577.1, AL731577.2, AL732314.6, AL807740.1, AL807752.3, AL844908.2, AL928654.2,
ALAD, ALAS1, ALCAM, ALDH18A1, ALDH1A1, ALDH1A2, ALDH1A3, ALDH1A3-AS1, ALDH1B1, ALDH1L1, ALDH1L2, ALDH2, ALDH3A1, ALDH3A2, ALDH3B1, ALDH3B2, ALDH4A1, ALDH5A1, ALDH6A1, ALDH7A1, ALDH9A1, ALDOA, ALG1, ALG10, ALG10B,
ALG11, ALG12, ALG13, ALG14, ALG1L10P, ALG1L2, ALG1L9P, ALG2, ALG3, ALG5, ALG6, ALG8, ALG9, ALKBH1, ALKBH2, ALKBH3, ALKBH3-AS1, ALKBH4, ALKBH5, ALKBH6, ALKBH7, ALKBH8, ALMS1, ALOX12, ALOX12B,
ALOX5AP, ALOXE3, ALPK1, ALPK2, ALPL, ALS2, ALS2CL, ALX4, ALYREF, AMANZI, AMBP, AMBRA1, AMD1, AMDHD1, AMDHD2, AMFR, AMH, AMIGO1, AMIGO2, AMIGO3, AMMECR1, AMN, AMN1, AMN1-AS1, AMOTL1,
AMOTL2, AMPD2, AMPD3, AMPH, AMT, AMZ2, AMZ2P1, ANAPC1, ANAPC10, ANAPC11, ANAPC13, ANAPC15, ANAPC16, ANAPC2, ANAPC5, ANG, ANGEL1, ANGPT1, ANGPTL2, ANGPTL4, ANGPTL6, ANK1, ANK2, ANK3, ANKAR,
ANKDD1A, ANKEF1, ANKFN1, ANKFY1, ANKH, ANKHD1, ANKHD1-DT, ANKHD1-EIF4EBP3, ANKLE1, ANKLE2, ANKMY1, ANKMY2, ANKRA2, ANKRD1, ANKRD10, ANKRD11, ANKRD11-AS2, ANKRD12, ANKRD13A, ANKRD13B, ANKRD13C, ANKRD13C-DT, ANKRD13D, ANKRD16, ANKRD17,
ANKRD17-DT, ANKRD18B, ANKRD19P, ANKRD2, ANKRD20A11P, ANKRD20A18P, ANKRD20A5P, ANKRD22, ANKRD23, ANKRD24, ANKRD27, ANKRD28, ANKRD31, ANKRD33B, ANKRD34A, ANKRD35, ANKRD36, ANKRD36B, ANKRD36C, ANKRD37, ANKRD39, ANKRD40, ANKRD42, ANKRD42-DT, ANKRD44,
ANKRD45, ANKRD46, ANKRD49, ANKRD50, ANKRD52, ANKRD53, ANKRD54, ANKRD55, ANKRD55-AS1, ANKRD6, ANKRD63, ANKRD9, ANKS1A, ANKS1B, ANKS3, ANKS6, ANKUB1, ANKZF1, ANLN, ANO10, ANO3, ANO6, ANO7, ANO8, ANO9,
ANP32A, ANP32AP1, ANP32B, ANP32E, ANPEP, ANTKMT, ANTXR1, ANTXR2, ANTXRL, ANXA1, ANXA11, ANXA2, ANXA2R, ANXA3, ANXA4, ANXA5, ANXA6, ANXA7, ANXA8, ANXA8L1, AOAH, AOC1, AOPEP, AOX1, AOX2P,
AP000255.1, AP000265.1, AP000347.2, AP000350.5, AP000355.1, AP000432.1, AP000474.1, AP000547.3, AP000640.1, AP000688.3, AP000692.2, AP000753.1, AP000757.2, AP000769.2, AP000781.1, AP000786.1, AP000808.1, AP000864.1, AP000892.1, AP000919.4, AP000936.1, AP000944.1, AP000962.1, AP001046.1, AP001056.1,
AP001062.1, AP001062.2, AP001062.3, AP001099.1, AP001107.2, AP001107.3, AP001107.5, AP001160.2, AP001160.3, AP001172.2, AP001178.1, AP001180.2, AP001189.4, AP001189.5, AP001267.1, AP001267.2, AP001267.4, AP001269.4, AP001363.2, AP001412.1, AP001432.1, AP001437.1, AP001453.1, AP001496.1, AP001596.1,
AP001619.1, AP001625.2, AP001893.3, AP001970.1, AP001972.2, AP001972.4, AP002358.1, AP002433.1, AP002478.2, AP002807.1, AP002815.1, AP002856.3, AP002892.2, AP003031.1, AP003064.1, AP003064.2, AP003068.1, AP003119.1, AP003119.3, AP003174.1, AP003354.2, AP003392.4, AP003419.2, AP003419.3, AP003472.2,
AP003476.1, AP003498.1, AP003500.1, AP003550.1, AP003555.1, AP004609.1, AP004609.3, AP005137.2, AP005264.1, AP005264.4, AP005273.1, AP005329.3, AP005432.2, AP005899.1, AP006219.1, AP006287.2, AP006621.1, AP006621.4, AP006623.1, AP1AR, AP1B1, AP1G1, AP1G2, AP1M1, AP1M2,
AP1S1, AP1S2, AP1S3, AP2A1, AP2A2, AP2B1, AP2M1, AP2S1, AP3B1, AP3B2, AP3D1, AP3M1, AP3M2, AP3S1, AP3S2, AP4B1, AP4E1, AP4M1, AP5B1, AP5M1, AP5S1, AP5Z1, APAF1, APBA1, APBA2,
APBA3, APBB1, APBB1IP, APBB2, APBB3, APC, APC2, APEH, APEX1, APEX2, APH1A, APH1B, API5, APIP, APLF, APLN, APLP1, APLP2, APMAP, APOA1, APOBEC2, APOBEC3A, APOBEC3B, APOBEC3C, APOBEC3D,
APOBEC3F, APOBEC3G, APOBEC3H, APOBR, APOC1, APOC2, APOC3, APOC4, APOD, APOE, APOL1, APOL2, APOL3, APOL4, APOL6, APOLD1, APOO, APOOL, APP, APP-DT, APPBP2, APPL1, APPL2, APRT, APTR,
APTX, AQP1, AQP11, AQP3, AQP4-AS1, AQP5, AQP5-AS1, AQP6, AQP7, AQP8, AQR, ARAF, ARAP1, ARAP1-AS2, ARAP2, ARAP2-AS1, ARAP3, ARB2A, ARC, ARCN1, AREG, AREL1, ARF1, ARF3, ARF4,
ARF5, ARF6, ARFGAP1, ARFGAP2, ARFGAP3, ARFGEF1, ARFGEF1-DT, ARFGEF2, ARFGEF3, ARFIP1, ARFIP2, ARFRP1, ARG1, ARG2, ARGLU1, ARHGAP1, ARHGAP10, ARHGAP11A, ARHGAP11B-DT, ARHGAP12, ARHGAP15, ARHGAP17, ARHGAP18, ARHGAP19, ARHGAP19-SLIT1,
ARHGAP20, ARHGAP21, ARHGAP22, ARHGAP23, ARHGAP24, ARHGAP25, ARHGAP26, ARHGAP27, ARHGAP27P1-BPTFP1-KPNA2P3, ARHGAP28, ARHGAP29, ARHGAP30, ARHGAP31, ARHGAP31-AS1, ARHGAP32, ARHGAP33, ARHGAP4, ARHGAP40, ARHGAP42, ARHGAP42-AS1, ARHGAP44, ARHGAP45, ARHGAP5, ARHGAP6, ARHGAP9,
ARHGDIA, ARHGDIB, ARHGEF1, ARHGEF10, ARHGEF10L, ARHGEF11, ARHGEF12, ARHGEF15, ARHGEF16, ARHGEF17, ARHGEF17-AS1, ARHGEF18, ARHGEF19, ARHGEF2, ARHGEF2-AS1, ARHGEF2-AS2, ARHGEF25, ARHGEF26, ARHGEF26-AS1, ARHGEF28, ARHGEF3, ARHGEF37, ARHGEF38-IT1, ARHGEF39, ARHGEF40,
ARHGEF6, ARHGEF7, ARHGEF9, ARID1A, ARID1B, ARID2, ARID3A, ARID3B, ARID4A, ARID4B, ARID5A, ARID5B, ARIH1, ARIH2, ARIH2OS, ARK2N, ARL1, ARL10, ARL11, ARL13B, ARL14, ARL14EP, ARL14EPL, ARL14EPP1, ARL15,
ARL16, ARL2, ARL2-SNX15, ARL2BP, ARL3, ARL4A, ARL4C, ARL4D, ARL5A, ARL5B, ARL5C, ARL6IP1, ARL6IP4, ARL6IP5, ARL6IP6, ARL8A, ARL8B, ARMC1, ARMC10, ARMC2, ARMC3, ARMC5, ARMC6, ARMC7, ARMC8,
ARMC9, ARMCX3, ARMCX4, ARMCX5, ARMCX5-GPRASP2, ARMCX6, ARMH1, ARMH2, ARMH3, ARMH4, ARNT, ARNT2, ARPC1A, ARPC1B, ARPC2, ARPC3, ARPC4, ARPC4-TTLL3, ARPC5, ARPC5L, ARPIN, ARPIN-AP3S2, ARPP19, ARPP21, ARRB1,
ARRB2, ARRDC1, ARRDC1-AS1, ARRDC2, ARRDC3, ARRDC3-AS1, ARRDC4, ARSA, ARSD, ARSF, ARSG, ARSK, ART1, ART4, ART5, ARV1, ARVCF, ARX, ASAH1, ASAP1, ASAP2, ASAP3, ASB1, ASB10, ASB13,
ASB14, ASB15-AS1, ASB16, ASB16-AS1, ASB2, ASB5, ASB6, ASB7, ASB8, ASB9, ASCC1, ASCC2, ASCC3, ASF1A, ASF1B, ASGR1, ASGR2, ASH1L, ASH2L, ASIC1, ASIC3, ASIC4, ASL, ASNS, ASNSD1,
ASPDH, ASPH, ASPHD1, ASPHD2, ASPM, ASPNAT, ASPSCR1, ASRGL1, ASS1, ASTE1, ASTL, ASTN2, ASXL1, ASXL2, ATAD2, ATAD2B, ATAD3A, ATAD3B, ATAD3C, ATAD5, ATAT1, ATCAY, ATE1, ATF1, ATF2,
ATF3, ATF4, ATF5, ATF6, ATF6-DT, ATF6B, ATF7, ATF7-NPFF, ATF7IP, ATF7IP2, ATG10, ATG101, ATG12, ATG13, ATG14, ATG16L1, ATG16L2, ATG2A, ATG3, ATG4B, ATG4C, ATG4D, ATG5, ATG7, ATG9A,
ATG9B, ATIC, ATL1, ATL2, ATL3, ATM, ATMIN, ATN1, ATOH8, ATOSA, ATOSB, ATOX1, ATP10A, ATP10D, ATP11A, ATP11B, ATP11C, ATP12A, ATP13A1, ATP13A2, ATP13A3, ATP13A4, ATP1A1, ATP1A1-AS1, ATP1A3,
ATP1B1, ATP1B3, ATP23, ATP2A1, ATP2A1-AS1, ATP2A2, ATP2A3, ATP2B1, ATP2B1-AS1, ATP2B3, ATP2B4, ATP2C1, ATP4A, ATP5F1A, ATP5F1B, ATP5F1D, ATP5F1E, ATP5IF1, ATP5MC1, ATP5MC2, ATP5MC3, ATP5ME, ATP5MF, ATP5MF-PTCD1, ATP5MG,
ATP5MGP7, ATP5MJ, ATP5MK, ATP5PD, ATP5PF, ATP6AP1, ATP6AP1-DT, ATP6AP2, ATP6V0A1, ATP6V0A2, ATP6V0B, ATP6V0C, ATP6V0CP3, ATP6V0D1, ATP6V0D1-DT, ATP6V0E1, ATP6V0E1P1, ATP6V0E2, ATP6V1A, ATP6V1B1-AS1, ATP6V1B2, ATP6V1C1, ATP6V1D, ATP6V1E1, ATP6V1E2,
ATP6V1F, ATP6V1FP1, ATP6V1G1, ATP6V1G2, ATP6V1G2-DDX39B, ATP6V1H, ATP7A, ATP7B, ATP8A1, ATP8B1, ATP8B1-AS1, ATP8B2, ATP8B3, ATP8B4, ATP9A, ATP9B, ATPAF1, ATPAF2, ATPSCKMT, ATR, ATRAID, ATRN, ATRX, ATXN1, ATXN10,
ATXN1L, ATXN2, ATXN2-AS, ATXN2L, ATXN3, ATXN7, ATXN7L1, ATXN7L2, ATXN7L3, ATXN7L3B, AUH, AUNIP, AUP1, AURKA, AURKAIP1, AURKB, AUTS2, AVEN, AVIL, AVL9, AVPI1, AVPR2, AXDND1, AXIN1, AXIN2,
AXL, AZGP1P2, AZI2, AZIN1, AZIN2, AZU1, B2M, B3GALNT2, B3GALT2, B3GALT4, B3GALT6, B3GALT9, B3GAT3, B3GLCT, B3GNT2, B3GNT3, B3GNT4, B3GNT5, B3GNT6, B3GNT7, B3GNT8, B4GALNT1, B4GALNT3, B4GALT1, B4GALT2,
B4GALT3, B4GALT4, B4GALT5, B4GALT6, B4GALT7, B4GAT1, B4GAT1-DT, B9D1, BAALC, BABAM1, BABAM2, BACC1, BACE1, BACE2, BACH2, BAD, BAG1, BAG3, BAG5, BAG6, BAHCC1, BAHD1, BAIAP2, BAIAP2-DT, BAIAP2L1,
BAIAP3, BAK1, BAMBI, BANCR, BANF1, BANK1, BANP, BAP1, BARD1, BARHL1, BARHL2, BARX2, BASP1, BASP1-AS1, BATF, BATF2, BATF3, BAX, BAZ1A, BAZ1A-AS1, BAZ1B, BAZ2A, BAZ2B, BAZ2B-AS1, BBC3,
BBIP1, BBLN, BBOF1, BBOX1-AS1, BBS1, BBS10, BBS12, BBS2, BBS4, BBS5, BBS7, BBS7-DT, BBX, BCAM, BCAN-AS2, BCAP29, BCAP31, BCAR1, BCAR3, BCAS2, BCAS3, BCAS4, BCAT1, BCAT2, BCCIP,
BCDIN3D, BCDIN3D-AS1, BCKDHA, BCKDHB, BCKDK, BCL10, BCL11A, BCL11B, BCL2, BCL2A1, BCL2L1, BCL2L1-AS1, BCL2L10, BCL2L11, BCL2L12, BCL2L13, BCL2L2, BCL2L2-PABPN1, BCL3, BCL6, BCL6B, BCL7A, BCL7B, BCL7C, BCL9,
BCL9L, BCLAF1, BCO1, BCO2, BCOR, BCORL1, BCR, BCRP2, BCRP3, BCRP8, BCS1L, BCYRN1, BDH1, BDH2, BDKRB1, BDKRB2, BDNF-AS, BDP1, BEAN1, BECN1, BEGAIN, BEND3, BEND5, BEND6, BEND7,
BEST1, BEST3, BEST4, BET1, BET1L, BEX1, BEX4, BFAR, BFSP1, BFSP2, BFSP2-AS1, BGLAP, BHLHA15, BHLHE22-AS1, BHLHE40, BHLHE40-AS1, BHMT, BICD1, BICD2, BICDL1, BICRA, BICRA-AS2, BICRAL, BID, BIK,
BIN1, BIN2, BIN3, BIRC2, BIRC3, BIRC5, BIRC6, BISPR, BIVM, BKGD, BLACAT1, BLCAP, BLK, BLM, BLMH, BLOC1S1, BLOC1S2, BLOC1S3, BLOC1S5, BLOC1S5-TXNDC5, BLOC1S6, BLTP2, BLTP3A, BLTP3B, BLTP3B-DT,
BLVRA, BLVRB, BLZF1, BMAL1, BMERB1, BMF, BMI1, BMP1, BMP2, BMP2K, BMP2K-DT, BMP4, BMP8A, BMP8B, BMPR1A, BMPR1B, BMPR2, BMS1, BMS1P1, BMS1P4, BMS1P4-AGAP5, BMX, BNC2, BNIP1, BNIP2
